Organism: Homo sapiens
Source: ChEA3 tissue library, circulatory
Content: genes co-expressed with the factor in samples of this tissue

Co-expressed genes (300):
OLA1P3, FGF13, GALR1, CCDC125, STK33, CTD-2554C21.2, CCDC30, IGFL4, UNC80, NXNL2, RP11-453N18.1, C4BPB, ANKLE1, AKR1B15, TMC2, MTRFR, CAPS2, ZNF814, PCDHA4, RP11-9J18.1, ZNF529, FAM47E, ZNF37A, DPY19L2P2, DYNAP,
ZNF445, TRAPPC3L, EPPIN, SPATA6L, ATP10B, VNN3P, CDKL5, CYB5R4, ZNF670-ZNF695, SHPRH, CARINH, POU5F2, SERPINA10, TIGD1, TTC34, BMS1P1, CFL1P1, MUC20, KLF8, ADH4, TPH2, CTD-2311M21.2, CLN5, TEX9, ACSM2A,
LRRTM2, GADL1, ERVW-1, LHFPL5, CYB5R5, ZC3H11D, DDHD1, RP11-646I6.3, RP11-308D16.2, GPR155, AL023806.1, KLRD1, B4GALNT2, AC024560.3, ASB4, OPHN1, UTS2B, KANSL1L, CCDC83, AP3B2, CFAP69, AC008072.1, APOL4, MAGI2, RPAP2,
GOLGA2P5, LINC02898, UBN2, GLB1L3, NUDT16L2P, HLA-L, BLOC1S6, RGMA, CCDC122, EFCAB13, CHP2, NOPCHAP1, SULT1C5P, TAS2R64P, CCDC171, NPAP1, DELEC1, RP11-484L7.2, SPDYE5, CD180, SCART1, ANKRD20A19P, RP11-153M7.3, GRIA1, ZNF506,
PDE6A, CCDC148, ZDHHC15, PGBD2, RP11-504P24.3, ZNF431, EYS, SZT2, RP11-455G16.1, HELB, STK3, AC073333.1, MBD5, ZNF44, TAC4, TMEM45A, ZNF708, CYP46A1, EFCAB5, ZNF562, LPP, ZNF233, KIAA0825, ADAM32, LASP1NB,
ACSBG1, AGO3, ZNF471, PRDM5, LECT2, KCNJ13, PARP15, HTN1, SLMAP, ACOT11, SSBP2, AP002962.1, KCNV1, N4BP2L2, FAM241A, SMG1, ZEB2, FAR2P2, MKLN1, ARID1B, SHC4, RP11-226E21.4, L2HGDH, KIAA2012, FTO,
RP11-33B1.1, ABHD12B, RASEF, ZNF774, WDPCP, C8orf34, ASH1L, TEX35, RP11-124L9.2, SOX6, ZNF91, HIPK3, GOLGA2P11, GARNL3, SPDYE16, ZNF480, SPATA6, ZNF439, KCNB1, INTS6, ASPA, SHISA9, MYOM3, XRCC2, POLR1HASP,
ZNF680, ZNF347, CECR7, TMEM229B, STARD9, RGSL1, AACSP1, NPIPB4, ZNF37BP, ZSCAN30, RP11-203I2.2, ZNF546, MYSM1, RAB21, NEDD4, MPPED2, RDH16, GTF2IP7, ABCC9, ZNF280D, SYT15, PPP5D1P, LRCH3, PHC3, ABO,
MYORG, ARHGAP5, EFHC1, RP5-1063M23.3, INO80D, DLG2, ORC4, MLYCD, KMT2C, MTO1, KPNA5, REV3L, TET1, ZBTB37, CFLAR, NFX1, OR11A1, CYSLTR1, AL136097.1, EFCAB6, WTIP, ACSS3, MGAT4C, AC092881.1, ODF2L,
ZBTB20, XKR4, ARHGEF9, ADCY2, LCLAT1, ZNF283, SLC27A5, B3GAT1, PFN1P2, RP11-358D17.1, ZNF655, RCOR3, PATE4, RP11-157K17.5, TMEM236, TAS2R30, MAK, C4orf36, CCDC169, INTU, NTRK3, PPM1L, ZNF791, NF1, ADGB,
TLL2, CHRM5, ARID2, PPM1A, PTGR2, MIPOL1, ATXN7, SMIM8, C2orf81, C2CD3, SOX5, NHLRC2, RP3-449O17.1, WFDC1, RP11-749H20.3, C12orf76, CC2D2B, ABI2, PPP1R12B, ZBTB44, ATP9B, CLEC4E, WDFY2, TSHZ2, SCAF11,
TTN, NUFIP2, SPEF2, MPV17L, DIP2C-AS1, DRC8, ACSM2B, INPP4B, IYD, GAS7, SBSPON, DGKH, GABPB2, NPIPB5, SNX29P2, TRMT9B, SMAD2, ZNF587B, ZNF440, TPRXL, ZNF793, FRK, USF3, ZNF264, PUS7L

Transcription factor: ZNF154 (zinc finger protein 154)
